TBX20 (T-box transcription factor 20)
Homo sapiens, ChEA3 tissue library, brain

Content: genes co-expressed with the factor in samples of this tissue

Co-expressed genes (300):
RP11-415I12.2, RP11-145O15.2, SLC5A7, LA16C-349E11.1, HTR7, DLC1, SLIT3, PRPH, PHOX2B, SACK1A, PLLP, PLXNA4, SCN9A, TBX2, CHAT, MINAR1, ONECUT2, NRP1, ASXL3, RP11-317F20.2, SEMA3C, OPRK1, ZNF804A, NRG1, P2RX3,
NEFL, PCDH7, XPR1, ELAVL2, NMTRQ-TTG12-1, MET, SLC4A8, CTD-2335O3.2, RAB3B, LIFR, GLRA2, ARHGAP36, ROBO2, PLPPR1, TMEM132E, PCDH11X, UNC5D, PCDHAC1, SH3BGRL2, JAK1, AC142525.1, TMEFF2, KCTD10P1, AKAP6, LRRC55,
FGF13, L1CAM, HCRTR1, HCRTR2, FAR2, PTGER3, MTND4P7, RP11-427P5.3, FIGNL2, RP1-134O19.3, MGAT4C, FRY, PTPRH, RP11-795J1.2, PPEF2, LZTS1, SESTD1, WDR86, KIF26A, EDIL3, TDRD1, SBNO2, SCN3A, INA, NKX6-1,
ST6GALNAC5, ECEL1, CALCR, CRMP1, CELSR3, DYNC1H1, TSSK5P, ZSWIM5, STMN2, PCDH11Y, SYN3, UNC5C, RBMS3, SV2C, KIDINS220, IRGQ, TMEM132D, NGFR, GPRIN2, RP3-403A15.5, NSG1, ADCY8, HCN4, GPR149, DPYSL3,
FUT9, ISL1, DUSP4, GALNT13, GNAL, TMSB10, MAB21L2, TUBB3, AC138035.3, TENM3, NCAM1, PCDHGB6, TRIO, SLC44A5, IGFBP5, RP11-467D10.2, GNG2, MARCHF4, PGM2L1, VAT1L, SBF1P1, XKR4, MANEAL, TMX4, KLHL13,
GSK3B, PCDHA4, GPRIN1, HS6ST1, CRACD, REEP1, GPC2, AFAP1, RP11-115P21.1, MYT1, GPR45, MAPK8, PCDHA12, PHOX2A, PTPRS, STAT3, SOCS1, ACLY, EFNA2, PCDHA8, NXPH2, GREB1L, S100A11P2, SH3GLB1, HOXD3,
HSPA12A, KLF7, TET3, ANKRD6, SEMG2, SLC18A3, LHX4, INSYN2A, DPYSL5, RP11-370B6.1, DCHS1, OBSCN, ONECUT3, ATCAY, ACVR2B, PLXNA1, MEIS3, CEP170, CERS6, CACNA1H, RET, AC090945.1, NLGN4Y, KIF26B, KIF5C,
BACH1, GRK3, AC213203.1, SYT4, RPRM, AP2B1, ADRA1A, MEIS3P1, PCDHA2, CPSF1P1, NYAP2, RNF152, AGPS, RPL23AP33, ANKRD50, RXFP3, PLEKHA8, TSPAN17, RAPGEF6, VGF, RP11-350J20.9, XKR7, CAMSAP1, OSBPL8, PRRC2B,
EBF1, SHC2, ACACA, ACSL4, CHST8, NPY1R, ABLIM1, UNC13B, PANK3, IKZF2, BAG6, ZNF804B, HMGCR, RBMXL3, AMER3, PLPPR3, NRP2, TMEM196, SGCD, RP11-451H23.1, MC4R, G3BP2, TLE4, LPA, UBE2QL1,
TRMT9B, TRIM67, NUTM2A, LRRTM1, RBMS1, RAPH1, TMEFF1, CSDE1, GOLM1, KCTD16, CLASP2, CAPN1, RP11-47G11.2, HTR3A, AL034550.1, KIF21A, APC2, ADAM7, MGAT5, CASTOR2, SFMBT2, AIG1P1, RCAN3, PANX1, SUCNR1,
LBH, ZNF445, RP11-958N24.2, RHOU, FBXL19, RP1-125I3.4, ARHGAP28, TBC1D9, NUTM2E, STX7, FADS2, AC074290.1, SREBF2, NOP56P2, LRRN3, ACHE, LRRTM4, DCX, KIAA1549, DRD2, C2CD4C, DOC2B, DPYSL4, POMK, PRKG1,
A4GALT, TAC1, ABCA3, ANK2, CAMSAP3, GPR153, RUSC1, NKAIN2, IGLON5, RAB3C, AGTPBP1, LDLR, SERTM2, CAMSAP2, KRT8P46, PCBP4, EIF4G2, TMED8, OR13H1, PKIA, PTBP3, RP11-93M12.1, ANK3, MTMR9, TCAF1
